# BoneMarrow_Jeong04_50genes

Organism: Homo sapiens
Source: GeneSigDB
Tissue: Bone Marrow
Study organism: Human
Platform: Custom Oligo Array
Source paper: PMID 15790779, Table21

Table 2. First 50 most enriched genes in UCB-derived MSCs Abbreviations: MSCs  mesenchymal stem cells; SAGE  serial analysis of gene expression; UCB  umbilical cord blood.

Genes (46):
ACTG1, ANXA2, CCN2, COL1A1, DSTN, EEF1A1, FTH1, GAPDH, HSPA8, HSPB1, IGFBP7, LDHA, MYL6, NNMT, RPL10A, RPL14, RPL15, RPL18A, RPL19, RPL28, RPL3, RPL32, RPL34, RPL37A, RPL38,
RPL39, RPLP2, RPS11, RPS12, RPS13, RPS14, RPS15A, RPS16, RPS27, RPS3, RPS3A, RPS7, RPS9, S100A6, TAGLN, TGFBI, TIMP1, TMSB4X, TPI1, TPT1, VIM
